Daunorubicin Metabolic Process (GO:0044597)
Homo sapiens, Enrichr library GO Biological Process 2026

Set type: genes annotated to a Gene Ontology biological process
Resource: http://www.geneontology.org/

Genes (9):
- AKR1A1 (aldo-keto reductase family 1 member A1)
- AKR1B1 (aldo-keto reductase family 1 member B)
- AKR1B10 (aldo-keto reductase family 1 member B10)
- AKR1C1 (aldo-keto reductase family 1 member C1)
- AKR1C2 (aldo-keto reductase family 1 member C2)
- AKR1C3 (aldo-keto reductase family 1 member C3)
- AKR1C4 (aldo-keto reductase family 1 member C4)
- AKR7A2 (aldo-keto reductase family 7 member A2)
- CBR4 (carbonyl reductase 4)
